Organism: Mus musculus
Source: Gene Ontology annotations
Aspect: biological process
Evidence codes: IEA electronic annotation; ISO sequence orthology

Genes annotated directly (1):
- Gba1 (glucosylceramidase beta 1): involved in, ISO; IEA

GO term: beta-glucoside catabolic process
The chemical reactions and pathways resulting in the breakdown of beta-glucoside.
Identifier: GO:1901805
Synonyms: beta-glucoside breakdown; beta-glucoside catabolism; beta-glucoside degradation
Parent terms: is a glycoside catabolic process
